Octopus vulgaris: curated Gene Ontology annotations
Source: UniProt-GOA
Evidence codes: EXP inferred from experiment; IC inferred by curator; IDA direct assay; ISS sequence or structural similarity; TAS traceable author statement

D-amino acid catabolic process (biological process, GO:0019478)
- DDO (D-aspartate oxidase): involved in, IDA PMID:7915543

G protein-coupled receptor signaling pathway (biological process, GO:0007186)
- CTR1 (Cephalotocin receptor 1): involved in, TAS PMID:15504101
- CTR2 (Cephalotocin receptor 2): involved in, TAS PMID:15504101
- OPR (Octopressin receptor): involved in, TAS PMID:15504101

cytoplasmic translation (biological process, GO:0002181)
- RPS26 (Small ribosomal subunit protein eS26): involved in, ISS

positive regulation of hormone secretion (biological process, GO:0046887)
- CTR2: involved in, TAS PMID:15504101

cytoplasm (cellular component, GO:0005737)
- RPS26: located in, ISS

cytoplasmic side of rough endoplasmic reticulum membrane (cellular component, GO:0098556)
- RPS26: located in, ISS

cytosolic small ribosomal subunit (cellular component, GO:0022627)
- RPS26: part of, ISS

membrane (cellular component, GO:0016020)
- CTR1: located in, IC PMID:15504101
- CTR2: located in, IC PMID:15504101

mitochondrial inner membrane (cellular component, GO:0005743)
- COI (Cytochrome c oxidase subunit 1): located in, ISS

peroxisomal matrix (cellular component, GO:0005782)
- DDO: located in, ISS

ribosome (cellular component, GO:0005840)
- RPS26: part of, ISS

rough endoplasmic reticulum (cellular component, GO:0005791)
- RPS26: located in, ISS

D-aspartate oxidase activity (molecular function, GO:0008445)
- DDO: enables, IDA PMID:7915543

D-glutamate oxidase activity (molecular function, GO:0047821)
- DDO: enables, EXP PMID:7915543

FAD binding (molecular function, GO:0071949)
- DDO: enables, IDA PMID:7915543

G protein-coupled receptor activity (molecular function, GO:0004930)
- OPR: enables, TAS PMID:15504101

GTPase activity (molecular function, GO:0003924)
- P24635 (Tubulin alpha chain): enables, ISS

S-(hydroxymethyl)glutathione dehydrogenase (NAD+) activity (molecular function, GO:0106322)
- P81431 (Alcohol dehydrogenase class-3): enables, ISS

S-(hydroxymethyl)glutathione dehydrogenase (NADP+) activity (molecular function, GO:0106321)
- P81431: enables, ISS

alcohol dehydrogenase (NAD+) activity (molecular function, GO:0004022)
- P81431: enables, ISS

cytochrome-c oxidase activity (molecular function, GO:0004129)
- COI: enables, ISS

protein-hormone receptor activity (molecular function, GO:0016500)
- CTR1: enables, IDA PMID:15504101
- CTR2: enables, IDA PMID:15504101
